Homologous recombination(Mus musculus)
Mus musculus (genes given as human orthologs), Harmonizome dataset WikiPathways Pathways 2014

Link: http://www.wikipathways.org/instance/WP1258_r69162
Set type: pathway

Genes (13):
RAD51, RAD54B, POLD4, MRE11, POLD3, RPA1, RAD50, POLD1, POLD2, BRCA2, ATM, NBN, RAD52
